Organism: Bos taurus
Source: Gene Ontology annotations
Aspect: biological process
Evidence codes: IEA electronic annotation

Genes annotated directly (2):
- GJA5 (gap junction protein alpha 5): involved in, IEA
- GJC1 (gap junction protein gamma 1): involved in, IEA

GO term: AV node cell to bundle of His cell communication by electrical coupling
The process that mediates signaling interactions between an AV node cardiomyocyte and a bundle of His cardiac muscle cell by transfer of current between their adjacent cytoplasms via intercellular protein channels.
Identifier: GO:0086053
Synonyms: atrioventricular node cell to bundle of His cell communication by electrical coupling
Parent terms: is a cell communication by electrical coupling involved in cardiac conduction; is a AV node cell to bundle of His cell communication
